# NONMMUG006100

Organism: Mus musculus
Source: miEAA, NPInter precursor

microRNAs (2):
- mmu-mir-27b
- mmu-mir-27a
